ATP1A2 (Homo sapiens): relations recorded in curated interaction databases

ATP1A2 interacts with APBB1 (IntAct) [PMID 24284412]; AQP5 (BioGRID) [PMID 33961781]; ARHGEF16 (IntAct/BioGRID) [PMID 28514442, 33961781]; ATP1A3 (BioGRID) [PMID 33961781]; ATP6V0A4 (BioGRID) [PMID 33961781]; ATP6V0D1 (BioGRID) [PMID 26344197]; ATP6V1A (BioGRID) [PMID 26344197]; BMI1 (IntAct) [PMID 34316702]; BRD7 (BioGRID) [PMID 30940648]; C3orf62 (BioGRID) [PMID 33961781]; CAND1 (IntAct/BioGRID) [PMID 21145461]; CCT7 (BioGRID) [PMID 26344197]; CFTR (IntAct) [PMID 31324722]; CLTC (BioGRID) [PMID 26344197]; CNGA4 (BioGRID) [PMID 33961781]; CUL3 (IntAct/BioGRID) [PMID 21145461]; DOCK5 (IntAct/BioGRID) [PMID 28514442, 33961781]; DST (IntAct/BioGRID) [PMID 30021884]; FBXO25 (BioGRID) [PMID 20473970]; GABARAP (IntAct) [PMID 20562859]; H4C1 (IntAct/BioGRID) [PMID 28514442]; H4C11 (IntAct/BioGRID) [PMID 28514442]; H4C12 (IntAct/BioGRID) [PMID 28514442]; H4C13 (IntAct/BioGRID) [PMID 28514442]; H4C14 (IntAct/BioGRID) [PMID 28514442].
ATP1A2 interacts with H4C15 (IntAct/BioGRID) [PMID 28514442]; H4C16 (IntAct/BioGRID) [PMID 28514442]; H4C2 (IntAct/BioGRID) [PMID 28514442]; H4C3 (IntAct/BioGRID) [PMID 28514442]; H4C4 (IntAct/BioGRID) [PMID 28514442]; H4C5 (IntAct/BioGRID) [PMID 28514442]; H4C6 (IntAct/BioGRID) [PMID 28514442]; H4C8 (IntAct/BioGRID) [PMID 28514442]; H4C9 (IntAct/BioGRID) [PMID 28514442]; HEXIM1 (BioGRID) [PMID 29845934]; IFIT3 (IntAct/BioGRID) [PMID 30021884]; IL2RA (BioGRID) [PMID 33961781]; KCTD21 (BioGRID) [PMID 31685809]; LGR4 (BioGRID) [PMID 24639526]; LIMK1 (BioGRID) [PMID 33961781]; MAP1B (BioGRID) [PMID 35777956]; MAPT (IntAct) [PMID 35063084]; P2RY8 (IntAct/BioGRID) [PMID 26186194, 28514442, 33961781]; PCNA (IntAct) [PMID 26030842]; PPP1R15A (IntAct) [PMID 29109149]; PRKN (BioGRID) [PMID 35256949]; PRNP (IntAct/BioGRID) [PMID 29791485]; RAB1A (BioGRID) [PMID 26344197]; ROGDI (IntAct/BioGRID) [PMID 26186194, 28514442, 33961781]; SCLT1 (IntAct/BioGRID) [PMID 26638075].
ATP1A2 interacts with SLC16A11 (IntAct) [PMID 28666119]; SPPL2B (BioGRID) [PMID 33961781]; TIAM1 (IntAct) [PMID 35914814]; TPT1 (HPRD) [PMID 15383549]; TPX2 (BioGRID) [PMID 33961781]; TRIM28 (BioGRID) [PMID 29955894]; TRIM67 (BioGRID) [PMID 36215168]; VDAC1 (BioGRID) [PMID 26344197]; VDAC2 (BioGRID) [PMID 26344197]; ZNRF1 (BioGRID) [PMID 22797923]; ZNRF2 (BioGRID) [PMID 22797923].